Organism: Drosophila melanogaster
Source: Alliance of Genome Resources disease annotations
Evidence codes: IEA electronic annotation

Associated genes (1):
- Zir (Zizimin-related): implicated via orthology, IEA based on DOCK8 (Hsa)

Disease: hyper IgE recurrent infection syndrome 2
A hyper IgE syndrome that has material basis in homozygous or compound heterozygous mutation in the DOCK8 gene on chromosome 9p24.
Identifier: DOID:0080594
Synonyms: autosomal recessive hyper-IgE recurrent infection syndrome 2; autosomal recessive hyper-IgE syndrome 2 with recurrent infections; COMBINED IMMUNODEFICIENCY DUE TO DOCK8 DEFICIENCY; DOCK8 DEFICIENCY; DOCK8-RELATED CONDITION; HIES2
Parent terms: is a autosomal recessive disease; is a hyper IgE syndrome
